familial adult myoclonic epilepsy 6
Mus musculus, Alliance of Genome Resources disease annotations

A familial adult myoclonic epilepsy that has material basis in a heterozygous 5-bp repeat expansion in the TNRC6A gene on chromosome 16p12.1.

Identifier: DOID:0111696
Synonyms: BAFME6; benign adult familial myoclonic epilepsy 6; FAME6; familial cortical myoclonic tremor and epilepsy 6; familial cortical myoclonic tremor with epilepsy 6; FCMTE6
Parent terms: is a autosomal dominant disease; is a familial adult myoclonic epilepsy
Evidence codes: IEA electronic annotation

Associated genes (1):
- Tnrc6a (trinucleotide repeat containing 6a): implicated via orthology, IEA based on TNRC6A (Hsa)
